glyoxalase (glycolic acid-forming) activity
Mus musculus, Gene Ontology annotations

Catalysis of the reaction: glyoxal + H2O = glycolic acid. Catalysis occurs in the absence of a cofactor.

Identifier: GO:1990422
Parent terms: is a hydro-lyase activity
Aspect: molecular function
Evidence codes: IEA electronic annotation; ISO sequence orthology; ISS sequence or structural similarity

Genes annotated directly (1):
- Park7 (Parkinson disease (autosomal recessive, early onset) 7): enables, ISS; IEA; ISO
